Organism: Homo sapiens
Source: ChEA3 tissue library, liver
Content: genes co-expressed with the factor in samples of this tissue

Co-expressed genes (300):
ZNF468, ZNF816, ZNF701, ZNF702P, ZNF813, ZNF93, ZNF600, ZNF649, ZNF525, ZNF611, CTD-2331H12.8, ZNF286A, ZNF765, FAR2, ZNF845, ZNF614, ZNF880, ZNF321P, ZNF714, MAP9, RAB3D, SLC25A24, UBE2Q2, ZNF14, ZNF615,
ZDHHC20, RCAN3, ZNF613, ZNF737, SPTLC1, IGF2BP3, OBI1, ZNF792, HMGN4, SPIN4, TPM3P9, TMF1, OVOL1, MACIR, ZNF432, MYO9A, ZNF518B, POLR2B, B4GALT6, YWHAZ, ZNF549, ZNF626, NRAS, SINHCAF, ARID3B,
ZNF124, FAR1, RP11-255H23.2, TRIM37, G3BP2, SLC39A10, ZNF431, B4GALT4, CALM1, CASP3, ZNF260, ZNF430, VANGL1, ZNF486, TPM3, MEAK7, SPTY2D1, ZNF43, NEDD1, MED17, STARD3NL, GNAI3, AACS, ZNF283, CRISPLD1,
PLEKHA8, ZNF551, STK26, GPD2, ZNF607, ZNF415, SPART, CDC14A, CEP350, INPP5F, ZNF154, ADAM10, SMIM10L2A, SMARCA5, SKA1, EDRF1, CDC42, VPS35, ATXN7L3B, ZNF708, ZNF766, NSMAF, TMEM167A, MINDY2, SEPTIN7,
MTMR2, RNF2, ZNF90, CREB1, PSPC1, KRAS, TMOD3, MAPK1, TET1, ZNF137P, HYCC1, BBS12, SANBR, ZNF571, MEX3C, GSTCD, SUSD1, LRRC1, TNIK, FNBP1L, WDFY1, MAP4K5, ZNF677, RALGPS1, AMD1,
TMEM164, SMAP1, MAP3K1, ZSCAN12, STAM, CSNK1A1, BARD1, ZNF826P, TMC7, ADD3, ANKRD27, ZNF761, PAPSS1, DNAJB14, CDS1, C18orf54, AC025335.1, G2E3, ADAM17, ZNF526, CDK2, ZDHHC13, TDP1, HMGN1, ZNF354A,
TMEM41A, BICD1, STARD4, TUBA1C, CSNK2A1, SGTB, ACTR8, MAD2L1, FAM219B, OSBPL8, ASRGL1, ZNF543, TIMM10B, SLC25A51, EIF2B2, MOB1A, ZBED4, TTF2, ZNF550, GRIP1, SPRING1, CEP135, WDR1, ZNF256, ZNF724,
ZNF805, RCN2, MCU, PTK2, ZNF320, PPP2R3A, LHFPL2, ZBED5, HOOK3, RTCA, XPNPEP1, SACK1F, ZNF836, ZFP82, CAPZA1, SPTLC2, ZNF738, GNPDA2, XKR6, YEATS2, LSM11, GLS, SMG1P2, CTD-2561J22.2, RP11-382A20.3,
PTMAP5, PPP3CA, PTBP3, APAF1, RHOBTB2, KDM5B, ESRP1, TIAM2, DHX32, STX3, ZNF544, PRELID2, TRIM6, PUDP, ZNF567, ZNF71, BTBD10, MOB3B, RP1-4G17.5, ZNF347, CENPI, RNF6, ZBTB34, AP3B1, ACLY,
TMEM87B, GALNT7, VRK2, ZRANB3, ZNF711, FUT8, AVL9, PRDM5, ZSCAN32, SKP2, MAPRE1, SLC7A6, APPL1, TRIM17, ZNF625, ZNF681, SLC4A8, GALNT12, ZNF322, ARL6IP6, ZNF85, AP1M2, COPB2, IQANK1, BUB3,
NCK2, ARRB1, ANXA3, ANKMY2, BAK1, ERMP1, ZNF555, PPP1R12A, SPINT2, RNF4, BBS7, LAMC1, BCR, MCPH1, RP11-618P13.1, CTD-2331H12.5, SRI, TYRO3, DUSP18, NDNF, ZNF487, ZIK1, ACTR3, SRSF12, RP11-234A1.1,
LCORL, MYEF2, MFAP3, ELAPOR2, CTBP2, FOCAD, MIER3, MTF2, PWWP2A, ERCC8, RPS9P1, BBX, USP46, ZSCAN20, UBA2, CSNK1G1, HSPA14, KRT8P46, HNRNPC, EXOC6B, PLEKHB2, KLHL18, NT5C2, SUCO, ZNF134

Transcription factor: ZNF28 (zinc finger protein 28)
